Organism: Homo sapiens
Source: miEAA, GO Annotations indirect mature

microRNAs (3):
- hsa-miR-124-3p
- hsa-miR-96-5p
- hsa-miR-7-5p

microRNA set: male germ cell nucleus (GO:0001673)
